Drug-mediated inhibition of CDK4 CDK6 activity
Rattus norvegicus, Reactome, Enrichment Map gene sets

Identifier: 10187113
Note: members projected from human orthologs

Genes (5):
Ccnd1, Ccnd2, Ccnd3, Cdk4, Cdk6
